OSTC
Homo sapiens, miEAA, miRTarBase mature

microRNAs (2):
- hsa-miR-324-5p
- hsa-miR-377-3p
